regulation of heterochromatin formation
Candida albicans SC5314, Gene Ontology annotations

Any process that modulates the frequency, rate, extent or location of heterochromatin formation.

Identifier: GO:0031445
Synonyms: regulation of heterochromatin assembly
Parent terms: is a regulation of gene expression; is a regulation of heterochromatin organization
Regulates: regulates heterochromatin formation
Child terms with annotated genes: negative regulation of heterochromatin formation (1); positive regulation of heterochromatin formation (1); regulation of rDNA heterochromatin formation (1); regulation of siRNA-independent facultative heterochromatin formation (1)
Aspect: biological process
Evidence codes: IEA electronic annotation

Genes annotated directly (1):
- NRP1 (Nrp1p): acts upstream of or within, IEA

Further genes annotated to more specific terms (3):
CAALFM_C603290WA ESA1 SSU72
